Organism: Homo sapiens
Source: Gene Ontology annotations
Aspect: cellular component
Evidence codes: IBA biological aspect of ancestor

Genes annotated directly (1):
- RAD18 (RAD18 E3 ubiquitin protein ligase): part of, IBA

GO term: Rad6-Rad18 complex
A ubiquitin ligase complex found to be involved in post-replicative bypass of UV-damaged DNA and UV mutagenesis. In S. cerevisiae, the complex contains the ubiquitin conjugating enzyme Rad6 and Rad18, a protein containing a RING finger motif and a nucleotide binding motif. The yeast Rad6-Rad18 heterodimer has ubiquitin conjugating activity, binds single-stranded DNA, and possesses single-stranded DNA-dependent ATPase activity.
Identifier: GO:0097505
Parent terms: is a ubiquitin ligase complex
